# PRL Expression Regulation by BMP4 and TGFB1

Organism: Homo sapiens
Source: Enrichr library Elsevier Pathway Collection
Set type: genes taking part in a curated pathway
Resource: http://www.transgene.ru/disease-pathways/

Genes (12):
BMP4, BMPR1A, ESR1, NOG, PRL, SMAD1, SMAD2, SMAD3, SMAD4, TGFB1, TGFBR1, TGFBR2
